Organism: Homo sapiens
Source: GenCC gene-disease validity submissions

Genes (1):
- TFRC (transferrin receptor): definitive (autosomal recessive, ClinGen) PMID:3568132 PMID:6265934; limited (unknown, Labcorp Genetics (formerly Invitae)) PMID:26642240 PMID:29501613; supportive (autosomal recessive, Orphanet) PMID:26642240; moderate (autosomal recessive, PanelApp Australia) PMID:26642240; 1 more

Disease: TFRC-related combined immunodeficiency
Identifier: MONDO:0014760
